succinate transport
Gallus gallus, Gene Ontology annotations

The directed movement of succinate, the dianion of ethane dicarboxylic acid, into, out of or within a cell, or between cells, by means of some agent such as a transporter or pore.

Identifier: GO:0015744
Parent terms: is a C4-dicarboxylate transport
Child terms with annotated genes: succinate transmembrane transport (4)
Aspect: biological process
Evidence codes: IBA biological aspect of ancestor; IEA electronic annotation

Genes annotated directly (1):
- SLC13A5 (solute carrier family 13 member 5): involved in, IBA; IEA

Further genes annotated to more specific terms (3):
- A0A8V0ZSH6
- SLC13A2 (solute carrier family 13 member 2)
- SLC25A10 (solute carrier family 25 member 10)
